Organism: Homo sapiens
Source: ChEA3 tissue library, adipose
Content: genes co-expressed with the factor in samples of this tissue

Co-expressed genes (300):
CENPL, COA7, CEP76, FBXO22, ZNF669, MISO1, ZKSCAN5, KBTBD6, MRPS30, WDR12, RP11-598P20.3, ZNF229, DNAI4, TP53RK, DCAF13, GTPBP8, RANBP17, ZRANB3, MRPL30, PRORP, NMNAT1, RARS1, POLH, TBCCD1, RPP40,
IARS1, THG1L, NUDT19, SEC23A, ZNF485, TRUB2, ASCC3, SRPRB, SFXN1, AP5S1, PTCD2, LARS2, ZNF425, TMX2P1, ZNF132, MTFMT, PCDHGA1, GATC, FERRY3, GEMIN2, ZBTB3, FSBP, ZNF563, RAP1GDS1, DNAH14,
PIF1, SLC9A6, VANGL1, HACD3, ZNF286A, POLR3B, ULBP3, MED18, YARS2, ZFR2, SFXN5, RPL32P29, SSR1, PSTK, MOCS3, GTF2H3, TEFM, MTAP, ZNF544, PPAT, ZNF280C, SMG8, SPATA31H1, SELENOI, OGFOD1,
HARBI1, ARIH2OS, AL513412.1, WDR3, XPNPEP1, ZNF543, PIGN, KDM1A, INTS13, DNAI3, FAF2, MED20, AASDH, TMEM184C, MTFR1, ZNF772, FAM216A, RUVBL1, CTH, DDX31, RPUSD2, ROS1, DIABLO, RP11-333E13.4, NANP,
NUP35, HEATR6, PANK1, ZNF616, BZW1P2, SLC39A9, CCT3, ABCE1, CCNG1, EXOSC2, MAGT1, PAFAH1B2, HOMEZ, AEN, MKRN2, PNPO, STYX, ALG1, CCDC134, NF2, SMU1, FOCAD, TLCD5, RP11-345J4.5, OLAH,
MARS2, SLC31A1, FASTKD5, SAMD15, CAND1, APTX, TRIM32, MOCOS, ZNF124, PANO1, TIGAR, CLTCL1, CPT1C, IBTK, GUSBP5, TTI1, HSCB, AARS2, SLC25A15, ZNF724, UTP11, RP11-722G7.1, ABCF2, GSR, FBXO10,
SLC35B4, ENOX1, CHCHD7, FANCB, STARD7, CYP51A1, ZNF215, TRABD2A, PLA2G10, KIAA1586, MRPS17, NUDT4B, NUDT4P2, MRPS27, MRPS16, ERCC8, NME6, PSPN, HSPA4L, TNPO1, NOA1, UBE3D, NCR3LG1, PTPN13, LARS1,
FAM86JP, CHEK1, GZF1, SLC30A6, PDSS1, NCAM2, ZSCAN22, USP46, TMTC3, GCAT, SCO1, ANAPC1, ZNF225, URB1, RP11-463D19.2, NIFK, ZNF283, PDE12, ALG2, BEST1, TPMT, HDIP1, FBXO45, TP53I3, SNPH,
QRSL1, ZNF416, RPL7L1, INGX, AP3B2, SYAP1, FDXR, VMA21, DFFA, UMPS, TRPM1, HACD1, SLC7A11, NIM1K, HLCS, RPS27L, ZNF79, PINX1, SRXN1, TGS1, RTL9, AFG3L2, POLR1E, RTCA, TPI1P2,
DPCD, ZNF35, ZNF17, MINAR1, SENP8, PSPH, C5orf22, APELA, PARS2, DYNC1LI1, IRGQ, DDX49, TLL2, TRIM61, CTC-471F3.5, CDH10, FHAD1, RSPH9, ZNF749, GRPEL1, FAHD1, SPRYD4, PDCD11, DCTN4, SMIM13,
SLC16A1, COPB1, EARS2, PRMT3, CCDC138, GTPBP4, TMEM232, ZSCAN23, SYDE2, DDX20, AGMAT, POLR1B, TLCD1, NUDT11, PCDHGB4, CCL16, ZNF697, XXYLT1, EEF1A1P22, SIX4, CARNMT1, DNAJC16, TBCC, RP11-570L14.1, XPNPEP3,
NDUFS1, GXYLT2, NAIF1, TBL2, OMA1, COQ2, GALK2, ENC1, ZNF497, C1QBP, HSD17B7, VAX2, RPL39L, FKBP14, MAPK6, C1orf53, MRPS10, EXOSC3, EFCAB12, STARD4, TRIAP1, TOR1AIP2, G3BP1, GPHRA, POLR2B

Transcription factor: ZNF20 (zinc finger protein 20)
